# Bladder Cancer Homo sapiens WP2828

Organism: Homo sapiens
Source: Enrichr library WikiPathways 2016
Set type: genes taking part in a curated pathway
Resource: http://www.wikipathways.org/index.php/Download_Pathways

Genes (31):
- BRAF (B-Raf proto-oncogene, serine/threonine kinase)
- CCND1 (cyclin D1)
- CDH1 (cadherin 1)
- CDK4 (cyclin dependent kinase 4)
- CDKN1A (cyclin dependent kinase inhibitor 1A)
- CDKN2A (cyclin dependent kinase inhibitor 2A)
- CXCL8 (C-X-C motif chemokine ligand 8)
- DAPK1 (death associated protein kinase 1)
- DAPK2 (death associated protein kinase 2)
- DAPK3 (death associated protein kinase 3)
- E2F1 (E2F transcription factor 1)
- EGF (epidermal growth factor)
- EGFR (epidermal growth factor receptor)
- ERBB2 (erb-b2 receptor tyrosine kinase 2)
- FGFR3 (fibroblast growth factor receptor 3)
- HRAS (HRas proto-oncogene, GTPase)
- MAP2K1 (mitogen-activated protein kinase kinase 1)
- MAP2K2 (mitogen-activated protein kinase kinase 2)
- MAPK1 (mitogen-activated protein kinase 1)
- MDM2 (MDM2 proto-oncogene)
- MMP1 (matrix metallopeptidase 1)
- MYC (MYC proto-oncogene, bHLH transcription factor)
- PIK3R1 (phosphoinositide-3-kinase regulatory subunit 1)
- PIK3R2 (phosphoinositide-3-kinase regulatory subunit 2)
- RASSF1 (Ras association domain family member 1)
- RB1 (RB transcriptional corepressor 1)
- RPS6KA5 (ribosomal protein S6 kinase A5)
- THBS1 (thrombospondin 1)
- TP53 (tumor protein p53)
- TYMP (thymidine phosphorylase)
- VEGFA (vascular endothelial growth factor A)
